Organism: Homo sapiens
Source: Harmonizome dataset GeneRIF Biological Term Annotations
Set type: biological term
Association: gene-biological term associations from literature-supported statements describing functions of genes
Measurement: association by literature curation

Genes (11):
- DCN (decorin)
- EGFR (epidermal growth factor receptor)
- ERBB2 (erb-b2 receptor tyrosine kinase 2)
- F2 (coagulation factor II, thrombin)
- HDAC8 (histone deacetylase 8)
- ICAM1 (intercellular adhesion molecule 1)
- MCOLN1 (mucolipin TRP cation channel 1)
- NTRK1 (neurotrophic receptor tyrosine kinase 1)
- PGR (progesterone receptor)
- SLC5A1 (solute carrier family 5 member 1)
- SLC7A3 (solute carrier family 7 member 3)

Gene set: monovalent
